# EMSN_233, allen brain

Organism: Homo sapiens
Source: Human Reference Atlas ASCT+B tables
Organ: allen brain
References: Siletti, Kimberly et al. 2022. "Transcriptomic diversity of cell types across the adult human brain." bioRxiv. https://doi.org/10.1101/2022.10.12.511898; https://doi.org/10.1101/2022.10.12.511898

Gene markers (4):
PCDH11X, AC133680.1, CADPS2, ZNF736P9Y

Located in: brain
